TG(18:1(11Z)/20:3n6/22:4(7Z,10Z,13Z,16Z))
Homo sapiens, Harmonizome dataset HMDB Metabolites of Enzymes

Link: http://www.hmdb.ca/metabolites/HMDB49462
Set type: metabolite
Association: protein-metabolite associations by manual literature curation
Measurement: association by literature curation

Genes (34):
- APOA1 (apolipoprotein A1)
- APOA4 (apolipoprotein A4)
- APOA5 (apolipoprotein A5)
- APOB (apolipoprotein B)
- APOC3 (apolipoprotein C3)
- APOE (apolipoprotein E)
- CD36 (CD36 molecule (CD36 blood group))
- CEL (carboxyl ester lipase)
- CES1 (carboxylesterase 1)
- CETP (cholesteryl ester transfer protein)
- CPT1A (carnitine palmitoyltransferase 1A)
- CPT1B (carnitine palmitoyltransferase 1B)
- CPT2 (carnitine palmitoyltransferase 2)
- DGAT1 (diacylglycerol O-acyltransferase 1)
- DGAT2 (diacylglycerol O-acyltransferase 2)
- LIPA (lipase A, lysosomal acid type)
- LIPC (lipase C, hepatic type)
- LIPE (lipase E, hormone sensitive type)
- LIPF (lipase F, gastric type)
- LIPG (lipase G, endothelial type)
- LPL (lipoprotein lipase)
- MGLL (monoglyceride lipase)
- MOGAT1 (monoacylglycerol O-acyltransferase 1)
- MOGAT2 (monoacylglycerol O-acyltransferase 2)
- MOGAT3 (monoacylglycerol O-acyltransferase 3)
- MTTP (microsomal triglyceride transfer protein)
- P4HB (prolyl 4-hydroxylase subunit beta)
- PLB1 (phospholipase B1)
- PNLIP (pancreatic lipase)
- PNLIPRP1 (pancreatic lipase related protein 1)
- PNLIPRP2 (pancreatic lipase related protein 2 (gene/pseudogene))
- PNPLA3 (patatin like domain 3, 1-acylglycerol-3-phosphate O-acyltransferase)
- PNPLA4 (patatin like domain 4, phospholipase and triacylglycerol lipase)
- SLC27A1 (solute carrier family 27 member 1)
